Disease: Psychotic Disorders
Species: Homo sapiens
Database: DisGeNET, all sources
UMLS: C0033975
Class: Mental or Behavioral Dysfunction

Score 0.3 or more (116):
- CACNA1C (calcium voltage-gated channel subunit alpha1 C)
- C9orf72 (C9orf72-SMCR8 complex subunit)
- MED12 (mediator complex subunit 12)
- BDNF (brain derived neurotrophic factor)
- HTR2A (5-hydroxytryptamine receptor 2A)
- PAH (phenylalanine hydroxylase)
- LEP (leptin)
- PDE10A (phosphodiesterase 10A)
- FKBP5 (FKBP prolyl isomerase 5)
- MAOA (monoamine oxidase A)
- SERPINA3 (serpin family A member 3)
- ANK3 (ankyrin 3)
- CALR (calreticulin)
- GCH1 (GTP cyclohydrolase 1)
- NR3C1 (nuclear receptor subfamily 3 group C member 1)
- S100B (S100 calcium binding protein B)
- TCF4 (transcription factor 4)
- ADH1B (alcohol dehydrogenase 1B (class I), beta polypeptide)
- CRHR1 (corticotropin releasing hormone receptor 1)
- CYP2B6 (cytochrome P450 family 2 subfamily B member 6)
- DLX1 (distal-less homeobox 1)
- GRIN1 (glutamate ionotropic receptor NMDA type subunit 1)
- KCNH2 (potassium voltage-gated channel subfamily H member 2)
- PVALB (parvalbumin)
- NPAS3 (neuronal PAS domain protein 3)
- TET1 (tet methylcytosine dioxygenase 1)
- NDEL1 (nudE neurodevelopment protein 1 like 1)
- TPH2 (tryptophan hydroxylase 2)
- CD34 (CD34 molecule)
- CNP (2',3'-cyclic nucleotide 3' phosphodiesterase)
- CSNK1E (casein kinase 1 epsilon)
- CYP27B1 (cytochrome P450 family 27 subfamily B member 1)
- DBI (diazepam binding inhibitor, acyl-CoA binding protein)
- DDC (dopa decarboxylase)
- DRD5 (dopamine receptor D5)
- FTL (ferritin light chain)
- GLUL (glutamate-ammonia ligase)
- GRIK3 (glutamate ionotropic receptor kainate type subunit 3)
- GRIK4 (glutamate ionotropic receptor kainate type subunit 4)
- GSTP1 (glutathione S-transferase pi 1)
- HTR5A (5-hydroxytryptamine receptor 5A)
- ME2 (malic enzyme 2)
- GADD45B (growth arrest and DNA damage inducible beta)
- SEPTIN2 (septin 2)
- NQO2 (N-ribosyldihydronicotinamide:quinone dehydrogenase 2)
- NPY1R (neuropeptide Y receptor Y1)
- OPRM1 (opioid receptor mu 1)
- ABCB1 (ATP binding cassette subfamily B member 1)
- PLAT (plasminogen activator, tissue type)
- PTPRC (protein tyrosine phosphatase receptor type C)
- SAT1 (spermidine/spermine N1-acetyltransferase 1)
- SHOX2 (SHOX homeobox 2)
- ST3GAL1 (ST3 beta-galactoside alpha-2,3-sialyltransferase 1)
- SLC6A9 (solute carrier family 6 member 9)
- SP3 (Sp3 transcription factor)
- TBX1 (T-box transcription factor 1)
- TDO2 (tryptophan 2,3-dioxygenase)
- TGFB1 (transforming growth factor beta 1)
- TRPM2 (transient receptor potential cation channel subfamily M member 2)
- TYR (tyrosinase)
- FZD3 (frizzled class receptor 3)
- PLA2G6 (phospholipase A2 group VI)
- SELENBP1 (selenium binding protein 1)
- GPR52 (G protein-coupled receptor 52)
- PICK1 (protein interacting with PRKCA 1)
- CARTPT (CART prepropeptide)
- FEZ1 (fasciculation and elongation protein zeta 1)
- RAPGEF5 (Rap guanine nucleotide exchange factor 5)
- RBM12 (RNA binding motif protein 12)
- OLIG2 (oligodendrocyte transcription factor 2)
- TOMM40 (translocase of outer mitochondrial membrane 40)
- WWC1 (WW and C2 domain containing 1)
- TENM4 (teneurin transmembrane protein 4)
- APOBEC3C (apolipoprotein B mRNA editing enzyme catalytic subunit 3C)
- SLC39A3 (solute carrier family 39 member 3)
- SHANK1 (SH3 and multiple ankyrin repeat domains 1)
- GNB1L (G protein subunit beta 1 like)
- NDE1 (nudE neurodevelopment protein 1)
- SOBP (sine oculis binding protein homolog)
- PBRM1 (polybromo 1)
- PAK5 (p21 (RAC1) activated kinase 5)
- ZSCAN31 (zinc finger and SCAN domain containing 31)
- KCNH6 (potassium voltage-gated channel subfamily H member 6)
- PCDH11Y (protocadherin 11 Y-linked)
- APOBEC3A (apolipoprotein B mRNA editing enzyme catalytic subunit 3A)
- SP8 (Sp8 transcription factor)
- ADARB1 (adenosine deaminase RNA specific B1)
- AVP (arginine vasopressin)
- BCL9 (BCL9 transcription coactivator)
- CCKAR (cholecystokinin A receptor)
- CDH17 (cadherin 17)
- CSF2RB (colony stimulating factor 2 receptor subunit beta)
- FGFR2 (fibroblast growth factor receptor 2)
- GNA12 (G protein subunit alpha 12)
- GSTA1 (glutathione S-transferase alpha 1)
- HDAC2 (histone deacetylase 2)
- HLA-B (major histocompatibility complex, class I, B)
- HLA-E (major histocompatibility complex, class I, E)
- HTR1B (5-hydroxytryptamine receptor 1B)
- MEF2A (myocyte enhancer factor 2A)
- NPAS1 (neuronal PAS domain protein 1)
- NTRK1 (neurotrophic receptor tyrosine kinase 1)
- PAWR (pro-apoptotic WT1 regulator)
- PCNT (pericentrin)
- PPP3CC (protein phosphatase 3 catalytic subunit gamma)
- PRKCA (protein kinase C alpha)
- SLC12A2 (solute carrier family 12 member 2)
- SNAP25 (synaptosome associated protein 25)
- SP1 (Sp1 transcription factor)
- CPLX2 (complexin 2)
- CPLX1 (complexin 1)
- ARHGAP26 (Rho GTPase activating protein 26)
- HPGDS (hematopoietic prostaglandin D synthase)
- DGCR8 (DGCR8 microprocessor complex subunit)
- ST6GALNAC1 (ST6 N-acetylgalactosaminide alpha-2,6-sialyltransferase 1)
- LMOD2 (leiomodin 2)

Score 0.1 to 0.3 (119):
- MAPT (microtubule associated protein tau)
- MECP2 (methyl-CpG binding protein 2)
- GRN (granulin precursor)
- PAK3 (p21 (RAC1) activated kinase 3)
- PDGFRB (platelet derived growth factor receptor beta)
- PRNP (prion protein (Kanno blood group))
- RPS6KA3 (ribosomal protein S6 kinase A3)
- SLC12A6 (solute carrier family 12 member 6)
- PGPEP1 (pyroglutamyl-peptidase I)
- TWNK (twinkle mtDNA helicase)
- PCDH19 (protocadherin 19)
- ACADS (acyl-CoA dehydrogenase short chain)
- AKT1 (AKT serine/threonine kinase 1)
- ALAD (aminolevulinate dehydratase)
- ABCD1 (ATP binding cassette subfamily D member 1)
- AMPD3 (adenosine monophosphate deaminase 3)
- APOE (apolipoprotein E)
- BPI (bactericidal permeability increasing protein)
- C1QA (complement C1q A chain)
- C1R (complement C1r)
- CACNA1A (calcium voltage-gated channel subunit alpha1 A)
- CBS (cystathionine beta-synthase)
- CD40 (CD40 molecule)
- CHN2 (chimerin 2)
- CLN3 (CLN3 lysosomal/endosomal transmembrane protein, battenin)
- COMT (catechol-O-methyltransferase)
- CRP (C-reactive protein)
- CTLA4 (cytotoxic T-lymphocyte associated protein 4)
- DNASE1 (deoxyribonuclease 1)
- DRD2 (dopamine receptor D2)
- DRD3 (dopamine receptor D3)
- DRD4 (dopamine receptor D4)
- CLN8 (CLN8 transmembrane ER and ERGIC protein)
- FCGR2A (Fc gamma receptor IIa)
- FCGR2B (Fc gamma receptor IIb)
- GCLC (glutamate-cysteine ligase catalytic subunit)
- GNAS (GNAS complex locus)
- HFE (homeostatic iron regulator)
- NRG1 (neuregulin 1)
- HLA-A (major histocompatibility complex, class I, A)
- IRAK1 (interleukin 1 receptor associated kinase 1)
- NDP (norrin cystine knot growth factor NDP)
- NFKB1 (nuclear factor kappa B subunit 1)
- NPC1 (NPC intracellular cholesterol transporter 1)
- CLDN11 (claudin 11)
- PDGFB (platelet derived growth factor subunit B)
- PIK3C2A (phosphatidylinositol-4-phosphate 3-kinase catalytic subunit type 2 alpha)
- PPOX (protoporphyrinogen oxidase)
- PRKAR1A (protein kinase cAMP-dependent type I regulatory subunit alpha)
- PRL (prolactin)
- PSEN1 (presenilin 1)
- ALDH18A1 (aldehyde dehydrogenase 18 family member A1)
- SAA2 (serum amyloid A2)
- ATXN7 (ataxin 7)
- SLC6A4 (solute carrier family 6 member 4)
- SLC20A2 (solute carrier family 20 member 2)
- SPP1 (secreted phosphoprotein 1)
- STAT4 (signal transducer and activator of transcription 4)
- VCP (valosin containing protein)
- VRK2 (VRK serine/threonine kinase 2)
- WFS1 (wolframin ER transmembrane glycoprotein)
- LRP8 (LDL receptor related protein 8)
- ALDH5A1 (aldehyde dehydrogenase 5 family member A1)
- EPM2A (EPM2A glucan phosphatase, laforin)
- MAD1L1 (mitotic arrest deficient 1 like 1)
- ADAM19 (ADAM metallopeptidase domain 19)
- ARHGEF7 (Rho guanine nucleotide exchange factor 7)
- SQSTM1 (sequestosome 1)
- USP8 (ubiquitin specific peptidase 8)
- TAOK2 (TAO kinase 2)
- PLAA (phospholipase A2 activating protein)
- ITM2B (integral membrane protein 2B)
- SLC25A13 (solute carrier family 25 member 13)
- KCNMB2 (potassium calcium-activated channel subfamily M regulatory beta subunit 2)
- SPTLC1 (serine palmitoyltransferase long chain base subunit 1)
- NPC2 (NPC intracellular cholesterol transporter 2)
- TREX1 (three prime repair exonuclease 1)
- SPART (spartin)
- PHF8 (PHD finger protein 8)
- VPS13A (vacuolar protein sorting 13 homolog A)
- ZFYVE26 (zinc finger FYVE-type containing 26)
- SH2B1 (SH2B adaptor protein 1)
- CHMP2B (charged multivesicular body protein 2B)
- CNTNAP2 (contactin associated protein 2)
- PTPN22 (protein tyrosine phosphatase non-receptor type 22)
- DISC1 (DISC1 scaffold protein)
- PDE11A (phosphodiesterase 11A)
- ASCC1 (activating signal cointegrator 1 complex subunit 1)
- ZDHHC9 (zDHHC palmitoyltransferase 9)
- TREM2 (triggering receptor expressed on myeloid cells 2)
- RIN2 (Ras and Rab interactor 2)
- CPVL (carboxypeptidase vitellogenic like)
- TMEM106B (transmembrane protein 106B)
- TTC19 (tetratricopeptide repeat domain 19)
- LMBRD1 (LMBR1 domain containing 1)
- PRDM8 (PR/SET domain 8)
- SLC24A3 (solute carrier family 24 member 3)
- CDH23 (cadherin related 23)
- UPF3B (UPF3B regulator of nonsense mediated mRNA decay)
- PANK2 (pantothenate kinase 2)
- DCAF17 (DDB1 and CUL4 associated factor 17)
- COL21A1 (collagen type XXI alpha 1 chain)
- PGBD1 (piggyBac transposable element derived 1)
- SHANK3 (SH3 and multiple ankyrin repeat domains 3)
- ZNF804A (zinc finger protein 804A)
- TRIM9 (tripartite motif containing 9)
- TMEM182 (transmembrane protein 182)
- NALCN (sodium leak channel, non-selective)
- DAOA (D-amino acid oxidase activator)
- TTLL6 (tubulin tyrosine ligase like 6)
- SLC6A19 (solute carrier family 6 member 19)
- NCKAP5 (NCK associated protein 5)
- NHLRC1 (NHL repeat containing E3 ubiquitin protein ligase 1)
- DIPK1A (divergent protein kinase domain 1A)
- LINC00243 (long independently transcribed non-coding RNA 243)
- LINC01602 (long independently transcribed non-coding RNA 1602)
- SAA2-SAA4 (SAA2-SAA4 readthrough)
- NALCN-AS1 (NALCN antisense RNA 1)
- H3P40 (H3 histone pseudogene 40)

Score below 0.1, mostly text-mined (325):
IL6, DTNBP1, GAD1, TNF, TSPO, DRD1, SMC2, CNR1, DNASE1L3, KIDINS220, CYP2D6, DAO, GABRB2, GRM2, GRM5, IL1B, NHS, RELN, SLC6A3, MIR137, ACTG1, ACTG2, OPN1SW, FGF9, GRIN2B,
GRM3, HTR2C, MTHFR, NRGN, PAFAH1B1, RGS4, VEGFA, KMO, FHL5, ACOT7, ACTBL2, POTEKP, POTEM, ALDH2, BAG1, CCK, CHI3L1, CHRNA4, CHRNA7, DNMT1, ELK3, ERBB4, GABRA1, GAD2, GLP1R,
GRIA2, GRIN2A, GSTT1, HTR1A, IFNG, INSRR, KRT7, MSH3, SERPINE1, POMC, RARB, SAFB, CCL2, CCL11, SOD1, SOD2, TAL1, THOP1, VDR, WAS, YWHAE, RGS9, LGI1, ADAMTS2, CLINT1,
RTN3, SF3B1, TNRC6A, SCLY, TET2, CHPT1, RTN4R, DHDDS, CDT1, EBPL, CHRFAM7A, ASXL1, ASPNAT, LINC00273, ECT, ACHE, ACP3, ADCY5, AHR, ALAS2, KLK3, AQP4, BMAL1, ARSB, ATP2A2,
BCHE, BMP1, CD9, CDK9, CHGB, CHRM3, CNTF, CUX1, CYBB, DAPK3, DBH, DNMT3B, DPYSL2, DRP2, E2F1, EDA, EEF1A2, EGR1, F2RL1, FES, FGFR3, FMR1, G6PD, GABRG2, GABRG3,
GCG, GFAP, GH1, GHR, GRIA1, GRIA3, GRM7, GRM8, GSK3B, GSTM1, GSTM5, HAL, HBA2, UBE2K, HLA-C, HLA-DRB1, HRH1, HSPA9, HTR6, HTR7, IGF1, IGF1R, IGF2, IGFALS, IGFBP2,
IL1A, IL2, IL2RA, IL6R, CXCL8, IL10, IL17A, IL18, ISG20, KCNN3, KRAS, LCN1, LEPR, LGALS3, LRPAP1, MAOB, MGAT1, MMP9, MSMB, MST1, MT-ND4, MT-ND5, MTNR1B, NF2, NPY,
NOTCH2, NOTCH4, NTRK2, NTS, TNFRSF11B, OXTR, REG3A, SERPINA5, PDE4D, PLA2G1B, PLA2G4A, PLG, PPARG, PPT1, PRCP, PRKCD, MAPK4, PRSS2, PTPN4, PYCR1, RASA1, ATXN8OS, SELE, SEMG1, SHBG,
SLAMF1, SLC1A1, SLC1A2, SLC12A3, SLC18A2, SLC22A3, SMARCA1, SMS, SPAST, STAT1, TBCA, HNF1A, TGFB2, TGIF1, TH, CLDN5, TP53, TPH1, TXN, TYMS, UBE3A, UROD, VCAM1, ZNF41, SLC7A5,
TRRAP, CPZ, KCNK5, NRP1, ASAP2, NR1I2, PER2, SKAP2, CHRNA6, KALRN, CCRL2, PCSK7, GLP2R, ADIPOQ, NRXN1, TBX4, GDF15, RGS6, GAB2, ALYREF, HCG9, PITRM1, ARFGEF1, SH2B2, ARID3B,
MRPS30, PAPOLA, TMED2, SLC27A5, TPPP, WDHD1, HRH3, CHP1, SCN11A, PDAP1, TUSC2, SEPHS1, SV2C, SPEN, NMNAT2, TARDBP, SMUG1, PDSS1, SLC20A2, BRD1, CNRIP1, B3GAT1, EIF2AK1, DISC2, PCDH11X,
SGSM3, REM1, PYCARD, ASAP1, SNX7, TLR9, CCHCR1, PDP1, AHI1, DYM, SLC52A1, MTPAP, RETN, ACE2, CSMD1, FTO, MCPH1, ALG9, EHMT1, NPL, TMPRSS13, PPP1R1B, ZGPAT, LMLN, KCNH7,
IL33, CREB3L1, TIRAP, CSMD2, CGAS, LRRK2, NAXE, SLCO6A1, TAAR1, NRSN1, PPM1K, PRICKLE2, ARID2, CXCL17, ZFP57, LRRTM1, GSTK1, MIR223, MIR338, ZGLP1, C20orf181, SCZD13, LINC02210-CRHR1, STIN2-VNTR, H3P19
